Organism: Homo sapiens
Source: GeneSigDB
Tissue: Breast
Study organism: Human
Platform: Custom cDNA Array
Source paper: PMID 17069663, Table41

Genes (35):
- BTD (biotinidase)
- GRTP1 (growth hormone regulated TBC protein 1)
- NUP58 (nucleoporin 58)
- PLAT (plasminogen activator, tissue type)
- LAMA3 (laminin subunit alpha 3)
- MAL (mal, T cell differentiation protein (MAL blood group))
- C1orf21 (chromosome 1 open reading frame 21)
- BCL2 (BCL2 apoptosis regulator)
- ESR1 (estrogen receptor 1)
- SLC39A6 (solute carrier family 39 member 6)
- CD3E (CD3 epsilon subunit of T-cell receptor complex)
- CELSR2 (cadherin EGF LAG seven-pass G-type receptor 2)
- NPY1R (neuropeptide Y receptor Y1)
- SERPINA3 (serpin family A member 3)
- C4A (complement C4A (Chido/Rodgers blood group))
- CRYAA (crystallin alpha A)
- SELL (selectin L)
- SEM1 (SEM1 26S proteasome subunit)
- ZNF451 (zinc finger protein 451)
- UCP2 (uncoupling protein 2)
- ALDH3A2 (aldehyde dehydrogenase 3 family member A2)
- SLC7A2 (solute carrier family 7 member 2)
- GMFG (glia maturation factor gamma)
- MYB (MYB proto-oncogene, transcription factor)
- EMP3 (epithelial membrane protein 3 (MAM blood group))
- ARHGEF7 (Rho guanine nucleotide exchange factor 7)
- CCL19 (C-C motif chemokine ligand 19)
- KITLG (KIT ligand)
- TMC4 (transmembrane channel like 4)
- PCSK6 (proprotein convertase subtilisin/kexin type 6)
- BCAT2 (branched chain amino acid transaminase 2)
- ATP5F1B (ATP synthase F1 subunit beta)
- IL7R (interleukin 7 receptor)
- THOC1 (THO complex subunit 1)
- ETFA (electron transfer flavoprotein subunit alpha)

Signature: Breast_Hannemann06_43genes_DCIS_differentiation
Table 4. List of 43 genes able to discriminate between well- and poorly differentiated DCIS
